# positive regulation of T cell activation

Organism: Xenopus tropicalis
Source: Gene Ontology annotations
Aspect: biological process
Evidence codes: IBA biological aspect of ancestor

Any process that activates or increases the frequency, rate or extent of T cell activation.

Genes annotated directly: involved in, IBA (8):
cyrib, hspd1, LOC105948244, LOC108645255, mhc2-daa, mhc2-dab, mhc2-dcb, mhc2-dma

Further genes annotated to more specific terms (14):
klhl25, LOC100489320, hsph1, pdcd1lg2, LOC101731191, ambra1, dock8, igf3, cd80, igf2, icos, cd86, hhla2, LOC100496873

Identifier: GO:0050870
Synonyms: positive regulation of T lymphocyte activation; positive regulation of T-cell activation; positive regulation of T-lymphocyte activation; up regulation of T cell activation; up-regulation of T cell activation; upregulation of T cell activation
Parent terms: is a regulation of T cell activation; is a positive regulation of lymphocyte activation; is a positive regulation of leukocyte cell-cell adhesion
Regulates: positively regulates T cell activation
Child terms with annotated genes: T cell costimulation (8); positive regulation of T cell proliferation (9); positive regulation of T cell differentiation (2); positive regulation of alpha-beta T cell activation (2); positive regulation of establishment of T cell polarity (1)
